Organism: Homo sapiens
Source: Harmonizome dataset Rummagene Transcription Factor Associations 2026
Set type: transcription factor
Association: gene-transcription factor associations from automated text-mining of biomedical literature
Measurement: association by text-mining

Genes (44):
ACADL ACRV1 AGK ATIC BAZ1B CADM4 CARS2 CD58 CPD CPNE6 DKK3 EIF1 FGF18 GNAI3 GUCY1A1 H2AC25 HDAC1 KLHL20 LILRB1 MYO9A NAP1L1 NPRL3 NUDT9 PCDHB8 PENK
PFDN4 PIK3R5 PNISR POT1 PPARA PTBP3 RAB35 RGCC RGS11 RHOQ RPL18 SYDE1 TERF1 TMX2 UBE2N WIPI2 WSB2 ZNF212 ZNF322

Set: PMC11732233-mmc1.pdf-195-MYNN_MYNN
Study: PMC11732233
